Fanconi Syndrome
Homo sapiens, DisGeNET, curated associations

UMLS: C0015624
Class: Disease or Syndrome

Associated genes (5):
- XPR1 (xenotropic and polytropic retrovirus receptor 1): score 0.31; GENOMICS_ENGLAND; 1 papers
- EHHADH (enoyl-CoA hydratase and 3-hydroxyacyl CoA dehydrogenase): score 0.30; CTD; 0 papers
- GPX3 (glutathione peroxidase 3): score 0.30; CTD; 1 papers
- SLC2A2 (solute carrier family 2 member 2): score 0.30; CTD; 1 papers
- SLC34A1 (solute carrier family 34 member 1): score 0.30; CTD; 0 papers
